Organism: Homo sapiens
Source: MSigDB 2026.2.Hs, GO biological process

Members (1147):
BMP7, CGAS, CD6, MYC, RAET1G, REST, SOX11, NLRP9, DHX9, TRIM16, LCN2, MEF2C, PIK3R3, VIP, ANXA2, SMO, EGF, HLA-E, ANK3, KRT17, LGALS9B, MYB, IL17D, TREM2, NOTCH1,
PANX3, ZNF804A, PRG3, SELENOK, DTNBP1, CD55, ARID1B, CTCFL, SEMA7A, TLR3, DAZ2, NAIP, LDLR, RPUSD4, GATA2, MIR149, NOX1, AGPAT1, ERCC6, OTUD6B, IL1R1, NFAT5, METTL5, EREG, TLR6,
NODAL, APEX1, IL7, TNP2, UPF1, FBLN1, PDCL3, RIF1, CD58, SASH3, MIF4GD, TNF, IL12B, PIWIL2, NR1H2, ADAM17, TRA2B, ATAD2B, DDX21, DDT, DDRGK1, USP21, HDAC1, CLNS1A, MYCN,
BCL3, PSMA4, MIR27A, ARID1A, HNRNPLL, RBM14, ITGB3, PAX6, ORM2, USP16, IL4R, AGER, NOS3, FFAR3, HK1, CD4, HMOX1, NMU, EIF4A1, SETD4, TRPV4, DROSHA, PAEP, PSMB1, BRD7,
BTK, NRXN1, HLA-G, TMED10, BMP6, MIR140, TAF15, STAP1, HOXA5, QKI, TLR4, DHX29, RPL26, ZC3H14, TP53INP1, IL34, CLU, PRKD1, TRAPPC2B, FUS, F12, CLEC5A, TIGIT, MIR223, RIPK2,
UBR5, F2R, SLC24A3, ZC3H10, IL36R, CHIA, RAMP2, PHF2, KMT5B, CLEC12A, KIT, CELF1, F3, MIR640, BMPR1B, RBMX, PDE4D, FAM76B, SRSF5, IRX1, UHMK1, MED1, IL27, IL40, IL36A,
CALCA, INAVA, NAT8, VDR, DHX34, PSMB10, RBM38, IL18, MIR16-1, KLK3, CUX2, PLA2R1, DPY30, CALCOCO1, TLR5, PSMB3, NMB, SERPINE1, AIRE, EEF1AKMT2, ELAVL4, RIPK1, RDX, CLDN3, SOD1,
GLYR1, MAPK14, SCRIB, CADM1, FOXC1, C3, FER1L6, MED26, IAPP, ELOB, CD36, TGFBR3, CLECL1, CHUK, FMR1, NR1H4, SAA1, NUP98, MIR101-1, CLDN5, C5, DNAJC3, PAWR, MZB1, HSPB1,
KHDRBS1, PF4, CYP1B1, ITK, SNW1, MAD2L2, CELF4, PTGFR, RHOXF2, IL17RE, ABCC8, RNF207, PHB1, IL12A, GSN, TTBK1, TFR2, AR, MIR145, ARID5B, IL16, SYK, HMCES, IL2, MIR506,
MMP8, CSF2, ITGB8, BTN3A1, WNT16, CALR, TFAP2A, POLDIP3, MIR23A, IL23R, MIR511, CYRIB, FUBP1, AMH, DAZAP1, THRAP3, ANGPTL8, DAZL, NTS, PABPC1L, LIN28B, TLR9, DHX33, RTN4, POLR3D,
PYDC1, FXR1, CD200, RAD21, ZNF580, TICAM1, GSK3B, NSUN5, ANK2, CHI3L1, FGR, ITGAX, HTR2B, MAPK13, CYP26B1, SERPINB7, BATF, ZFPM1, POSTN, MEIOC, TRMT112, RHOXF2B, MIR657, IRF5, TLR1,
IL18RAP, CD28, ZCCHC3, ETS1, LIN28A, MAPK9, PADI2, STAT1, XIAP, CREB1, RPS3, HNRNPAB, DYRK1A, SRY, EEF2, PPARGC1A, SRPK2, MEFV, MIR182, CD226, ARNT, DHX58, TIFAB, IRAK1, IL1RAP,
CD14, MAPK11, PASK, DEFA5, ZPR1, CLEC6A, HLA-A, HNF1A, FCGR2C, YBX1, PRMT1, CCL2, TRADD, ERP29, KLRF2, PYCARD, TESC, EEF1AKMT1, OAS3, LY96, ATP13A2, LAMP3, PPM1F, CD244, RAB27A,
DEFB131A, CLNK, C1QTNF3, IL13, SLC6A4, FAM120A2P, IKBKG, POMC, APOBEC3C, POU4F1, ASH2L, MSH2, A1CF, FADD, OSM, BCDIN3D, BMPR2, CD276, MLLT6, FXR2, KDM1A, NMBR, HTR2A, BMP2, MIURF,
ARFGEF2, ZNHIT1, VSIR, NFE2L2, PLGRKT, ARHGEF2, GSDMD, GBP5, EIF2B1, GALNT2, MIR20B, CSDE1, EIF4G1, VEGFA, EIF2AK3, RBP4, NIBAN1, SLC11A1, YAP1, YTHDF1, TOB1, FTX, MIR769, GJA1, FASTKD3,
POLR3A, IL17A, FN1, WNT3, ADTRP, GATA3, IFNL1, CLCF1, OCLN, MUSK, IL4, TRUB1, MIR205, IRF3, ZEB2-AS1, IL21, LRRK2, MIR33B, ALKBH1, MYD88, HOXB-AS3, CD86, CD34, TRAF2, MIR324,
NLRP1, TGFBR1, C5AR1, FFAR2, METTL16, SSB, CCDC88B, TSLP, PRMT3, MIR130A, RAB7B, IFI16, DEFB124, MIF, THORLNC, OGT, PSEN1, OGG1, IFNG, ADRA2A, MYOM1, MELTF, FCN1, CCR2, CARD8,
ELANE, FCGR2A, ACTG2, SRSF1, OAS2, DKK1, SPHK1, EIF2B3, TENT5A, TCF23, HAVCR2, ADIPOQ, ROCK1, OLFM1, VSTM2A, IL19, NLRP12, POLR2A, ASTL, SERPINF2, MYLK2, LBP, NCBP1, GCGR, PADI4,
TRAF3IP2, TNFSF4, UCN, DNAJA4, XBP1, PARK7, TGFB1, TENT4B, SHLD1, TBK1, ELAVL1, INS, ACTG1, HNRNPD, B2M, MIR212, NCK1, HMGB2, KAT7, IKBKE, PKM, HOXD3, TANK, ID2, CCL3,
OIP5-AS1, PPP1R15A, HLA-DPB1, PGR, SPTBN1, TRIM28, HFE, MAVS, RMND1, POU3F1, ATM, GDF7, POLR3F, HIF1A, SCX, C1QTNF4, HPSE, POU3F3, DGKQ, RNF135, COA3, MMP12, MEF2A, IGF1, IL10RA,
CD46, FCGR1BP, ADAM8, SMYD5, NOCT, MRGPRX2, ITGA2, MAFG, IL20RB, SURMIR, RUNX1, C3AR1, CRYZL2P-SEC16B, KMT2A, HPN, NOG, NGF, PRKN, OAS1, IL1A, EPHX2, DRD2, PRRC2B, MIR501, CCL1,
NAT8B, U2AF2, MACROH2A1, CCL5, ZSWIM8, MIR27B, NAT10, LRP3, SLC7A5, FGFR4, HMGN5, MIR144, BSG, ARFGAP2, DLL4, HSPA1B, GDF2, TFRC, PSMB4, MIR30B, PLCB1, ZC3H12A, BMP4, HNRNPU, IL1B,
NOD1, CD2, VPS72, KAT8, CXCL8, ELOC, OPA1, PLXNB2, GPR65, RELA, IL32, EIF3C, MIR548C, LILRB1, SCAMP5, UPF3B, RBM20, CITED1, LACC1, CPEB3, CRYZ, CASP1, SPHK2, NBAS, GLMN,
IL33, ALKBH4, STOML2, ARID5A, SFRP4, AFAP1L2, AGR2, NPM1, FCER1G, TOMM70, MIR509-1, ISL1, PSMA1, NKD2, ID1, PABPC4L, MED23, HMSD, LEP, PAIP1, XCL1, IL6R, HLA-F, RIGI, OVOL2,
PLA2G1B, WNT3A, ARRB2, DDX3X, PRMT5, NTRK2, TET3, WNT6, CAV1, AVPR2, NR5A1, CNTF, PYM1, CXCL17, MPV17L2, S100A13, TRUB2, NLRP2, CAMP, EEF2KMT, CLEC4E, CDK1, APOBEC2, SMARCB1, SLIRP,
MTOR, HNRNPC, CCL19, LUM, NTSR1, APOA2, LTB, MDM2, LARP1B, CD80, KLF4, DENND1B, MIR125A, RPS6KB2, MDK, PRDX6, TENT4A, G3BP1, TET1, ID3, RHOXF1, STAT3, LILRA2, PABPC1, POLR3C,
RLN2, CRTAM, HSP90AA1, ANXA2P2, HEMK2, RPS27L, HINFP, SULF2, NR4A3, AKT1, AXIN2, PIP, GPI, RPUSD3, IGHD, BOLL, IRAK3, PRKDC, PIK3CB, FZD5, YBX3, MEN1, PTGS2, UPF3A, GARIN5A,
RIMS1, PGC, RSAD2, SCIMP, SGF29, NLRP10, NOS2, PSMB2, IL18R1, USP22, MIR1246, TLR8, APP, GATA4, ANXA1, IL15, CLEC3B, FAM120A, PDE4B, BTN3A2, KDM5A, TRIM6, APOBEC3A, FBLL1, LURAP1,
MMP14, MITF, ERI2, SPRY2, SH3BGRL, NOD2, SHLD2, EIF2AK4, SULF1, HNRNPA0, BRCA1, LY9, DAZ1, LRPPRC, TRIM65, SLC38A2, ADARB2, POLR3B, ZBTB7B, IL17RC, PNP, AZU1, TENT5B, PSMA6, BAG2,
MSN, FCGR3A, CTIF, TGFB2, PLAG1, HSPA1A, SP1, PDGFB, RBM3, PLD1, INHBA, ERI1, USP50, RORA, OSR2, SECTM1, CARD9, PID1, CEBPB, SIRT7, NFATC2, CLDN19, RAMP3, CITED2, MIR29A,
NFAM1, CRP, APOBEC3F, CASP8, LILRB2, AVP, PMS2, PLSCR1, METTL14, SMAD4, JAK2, CLEC7A, MAP2K1, ROBO1, RAB1A, MAPK8, JMJD4, AICDA, SIRT1, GUF1, IGF2BP2, HHLA2, ALOX12B, PPARG, STH,
WNT5A, PDCD10, MIR675, FCER2, EP300, PHF8, DHX57, STING1, THBS1, EP400P1, IL36B, CCR7, IL6ST, MIR29B1, TNFSF13, FLT4, IL5, ABCF1, SAMD1, SNIP1, ODAM, PRKCQ, EPHB2, GAS6, LARP4B,
EIF4ENIF1, PLCG2, SMARCA4, METTL3, MIR21, TBX21, MIR17, GDNF, CELF3, TDG, NKX2-5, PTPN22, CIRBP, POLR3G, HAND2, PTPN11, HMGA2, IRF4, ACTA1, PCIF1, FCGR1A, MYH9, CDH5, PANX2, DNM3OS,
ATP6AP2, RPS4X, UPF2, SIGLEC16, ATF4, PTPRJ, CALCR, DAZ4, WT1, MIR146A, BCL11A, PIK3CG, BMPR1A, TARDBP, KLKB1, PKP1, ZNF683, ADAM10, IL17RA, EBI3, HMHB1, ZFP36, ANGEL2, IL12RB2, SNF8,
ERI3, TRAF5, IRF1, STMP1, LEF1, WDR77, CCBE1, PTGER4, RAB2B, EIF4A3, IL36G, POU2AF1, EMILIN1, ACTC1, HLA-DPA1, HSF1, FOXD1, AIF1, NKX2-1, IL17REL, NRDE2, DGCR8, UAP1, NCK2, AKIRIN2,
RBM47, TRAF3, SOX9, AGT, ISG15, KIR2DL4, WDR5, IL17F, DNMT1, TET2, PQBP1, CNBP, CD274, OSR1, IL17RB, PINK1, PTPRC, PRKD2, AGO3, KRAS, CD81, CD40LG, ZC3HAV1, STX4, PKD2,
CD74, CSF1, FOXP1, SETX, C1QTNF1, CD3E, DNMT3B, SLC26A9, CSF1R, TYROBP, IFNGR1, HES1, ZP3, PDE2A, HYAL2, PSMB9, CTCF, RHBDD1, SPI1, TXK, IL23A, CEBPA, ADM2, IL12RB1, SAMD4A,
SUFU, DNAJB9, RPS6KB1, PIK3R1, PIK3CD, BCL10, ATF2, MLH1, TNFRSF4, CD160, TWIST1, PKP3, SEC16B, CLEC9A, ACTA2, RARA, FGF8, PHB2, IL20RA, KMT5C, NRDC, MALT1, ALOX15B, SLAMF6, GSK3A,
F2RL1, METTL8, SPN, S100A10, SLC2A10, EIF2B2, MIR34A, TTN, AKT2, FERMT1, ZCCHC13, FRMD8, TRAF3IP3, SYNCRIP, LAMTOR5, TMEM119, TRAF6, NOC2L, PSMB8, DLL1, MIR206, APPL1, BRDT, UQCC2, KAT2A,
BCLAF1, APOBEC1, SORL1, ZAR1, IL10, POU2F2, DUOX1, LGALS9, DNMT3L, MAPKAPK2, SLAMF1, ADCYAP1, HGS, TRIM56, LPL, AKAP12, EPB41L4B, VIM, SETD2, C1QBP, AGPAT2, IL17B, LILRA5, CD7, EIF2AK2,
DHX35, ATF3, KAT6A, IGF2BP3, NLRC4, TADA3, KDM1B, MAZ, LARP1, PPARD, EIF5A, SMAD3, CYBB, KAT2B, E2F1, RFTN1, KPNA2, P2RX7, HILPDA, PSMA2, GPER1, TIRAP, HSPD1, NAMPT, PIBF1,
STOX1, ERN1, MIR183, FCGR2B, LGALS9C, TNP1, SHLD3, LAPTM5, EIF2B4, HABP4, NOX5, NICOL1, EZR, PRRC2A, RPL5, MIR106A, NR5A2, MYOCD, PRR16, TLE1, TNFRSF14, RBMS3, MIR132, ZCCHC4, TRIM15,
PRKCH, ADAM19, TLR2, LARP4, DHX36, ANGPT1, GATA5, NLRP3, CRLF2, PAXIP1, VPS35, AGO2, TNFRSF8, NKX3-1, YTHDF2, IL6, EIF4G3, SH3PXD2B, TP53, CTSH, IL26, GRIA1, IGF2BP1, PBLD, IFIH1,
DAZ3, L1TD1, PTH, IL27RA, MT3, LINC-ROR, RIOK3, IL9, MIR92A1, CARD11, PSMA3, NR0B2, MBIP, EIF2B5, BLNK, MIR15B, ROCK2, WBP2, L3MBTL3, RBBP5, TENT5C, PRKCZ, CYBA, TACO1, FAM47E,
SOX10, TP53BP1, HCFC1, CEBPG, TENT5D, ORM1, AFDN, PSMA7, SMARCD1, AIM2, IL33R, TENT2, MIR520C, FUBP3, PSMA5, BRAF, PANX1, YTHDF3, IRF7, PNN, DDX1, TICAM2, SLC6A6, MARK1, CEACAM20,
ERBB2, MIR133A1, NTRK3, RBM46, TMIGD2, ATAD2, RBM22, RBM24, IREB2, EIF6, EIF3E, HMGB1, GAPDH, ARRDC4, RGCC, MAP3K7, DDIT3, EGR1, ENO1, MAP2K2, DND1, TLR7

Gene list: GOBP_POSITIVE_REGULATION_OF_GENE_EXPRESSION
positive regulation of gene expression
Exact source: GO:0010628
